# ATF4

Organism: Homo sapiens
Source: Enrichr library Enrichr Submissions TF-Gene Coocurrence
Set type: genes that most often occur with a transcription factor in gene lists submitted by users
Resource: http://amp.pharm.mssm.edu/Enrichr

Genes (299):
RPL37A, MT2A, H1-2, RPS29, SRSF2, TUBB, GNAS, AARS1, KLF4, SPARC, ADM, RPL8, RPL9, NCOA3, FTH1, TPT1, PKM, RPL24, RPL35, RPL11, TRIB1, TXNRD1, RPS3, SERBP1, RPL18,
TSC22D1, ITM2C, CCN2, EIF2S2, EIF1, TAGLN2, S100A10, GARS1, PPA1, RPL32, RPL38, VIM, UBB, YBX1, RTN4, PSAT1, GRN, DNAJB1, RHOB, RPL10A, NARS1, SLC20A1, RPS26, RPS19, GADD45B,
RPL3, SQSTM1, SLC25A5, VSIG2, FOS, ODC1, RPLP1, CHAC1, MAFF, CLIC1, MKNK2, COX4I1, RPS8, BTG1, RPLP2, PRNP, RPL22, RPL19, DDIT4, SAT1, EIF5A, RPS25, LGALS1, S100A6, SET,
DUSP6, IER2, RPL4, HSP90AB1, TUBA1A, SLC25A3, HMGB2, MYL6, CEBPB, RPL12, CD63, EPRS1, RPS21, NACA, SLC2A1, RPS15, DBI, PARK7, HSP90AA1, NME1, HNRNPU, PIM1, UBC, ATP5F1A, HSPA5,
TSC22D3, IFITM3, LGALS3, SLC1A5, RPL31, RPS9, JUN, PGK1, RHOA, CSTB, EGR1, RPS2, HMOX1, H3-3B, PHLDA1, PPP1R15A, CFL1, CDKN1A, STAT3, TRIB3, HSPE1, KLF6, ID2, HERPUD1, HSP90B1,
BTG2, ENO1, PPIA, TPI1, CLIC4, FTL, EIF4A2, MARCKSL1, DNAJA1, NFKBIA, B2M, PTMA, NAP1L1, RPL7A, LITAF, RPS23, MRPS12, DSTN, PSAP, ARPC2, ATF3, ALDOA, PTGES3, YBX3, GADD45A,
RPL13, SARS1, BTF3, FAU, ASNS, RPL6, RPL26, SHMT2, ERRFI1, DDOST, P4HB, TUBB4B, RPSA, PRDX1, IFITM2, HOOK2, NDRG1, JUND, HMGCS1, RPL23, HSPH1, RPL41, IARS1, IER3, MYL12A,
EEF2, RPS6, SLC7A5, CALM2, ZFP36L1, TXNIP, LMNA, S100A11, RPS13, ARF4, RPS18, MIF, H2AZ1, ANXA5, DNPEP, RPL28, RPS20, SLC3A2, GPX1, RPL27A, FOSL2, RPS15A, HIF1A, CTDSP2, YWHAZ,
ITM2B, ID3, PHGDH, SGK1, GDF15, JUNB, RPL15, HINT1, PABPC1, CIRBP, DDR2, MCL1, HNRNPAB, RPS5, CCND1, RPS17, SLC38A2, CKB, IFRD1, GAPDH, NUPR1, DUSP1, RPL5, EIF5, CCN1,
ACTB, BHLHE40, RPL7, RPS27A, MAT2A, RGS2, MTHFD2, RPL14, MRPS7, ACTG1, POLR1G, GPX4, RPL27, RPS11, DDX21, RAN, TNFRSF12A, LDHA, TMSB10, ZFP36, NUCLEOLIN, RPL36, ANXA2, RPS24, PCBP1,
OAZ1, PPIB, INSIG1, PSMA7, SOD1, PGAM1, RACK1, YARS1, BRD2, XBP1, HSPA9, EEF1A1, EIF4EBP1, HNRNPA2B1, SDC4, EEF1B2, ATP5F1B, ID1, RPS14, DYNLL1, MANF, MYC, EIF4A1, TUBA1C, TFRC,
RPS16, PCNA, TRAF3, CALR, EIF4G2, CNBP, GPI, VEGFA, CTSB, HSPA8, RPLP0, HSPB1, TUBA1B, HSPD1, EEF1G, PFN1, IRF1, DDIT3, RPL13A, NPM1, DDX5, NFIL3, ANXA1, RPS10
